Organism: Mus musculus (genes given as human orthologs)
Source: Harmonizome dataset Allen Brain Atlas Adult Mouse Brain Tissue Gene Expression Profiles
Set type: tissue
Association: gene-tissue associations by differential expression of gene across tissues
Measurement: gene expression by in situ hybridization

High expression (480):
SCGB3A2, MRPS11, MSRB3, CLTRN, C1QTNF3, ABCC6, CRHR2, PTCHD3, CPB1, PGLS, EDN1, GLT6D1, TRPC4, SCN3A, KLHL21, WDCP, GNRH1, SSPN, XPR1, HTR1A, GBX1, PLB1, ANGPTL7, CARF, LPAR5,
UBALD1, LEO1, DTL, CGA, SAXO4, CACNA2D2, TWF1, SHOC1, SLC22A2, UGT2B17, SMURF2, IDH2, GRK5, APOLD1, U2SURP, MZF1, CDC20, RIPOR2, OR51I2, ZNF394, DIO1, TMC7, DLL4, PALMD, NGFR,
C11orf91, CCNA2, CCL5, TUT4, RRM2, AADACL4, RERG, PLCE1, NXPH2, RNF20, EPHX2, TCF3, SLC12A1, CSN3, SYT4, DRC9, LGSN, SLC32A1, CLIC4, ZFYVE26, TMED7, C1orf50, CLEC5A, ZDHHC7, PILRA,
ODF1, FAIM, CCND2, KLRG1, PLA2G4F, CSRNP3, GLP1R, E2F5, PLD5, JAK1, H3C15, GAD1, CFAP126, TTC23L, TIFA, YTHDC1, GABRG3, LZTS1, MID2, KISS1R, ELFN1, INSRR, DDX50, TRHDE, SACK1B,
AP5Z1, OR5I1, HACD4, UNC79, SEM1, SLC10A2, TXNDC17, SOCS3, POLK, GUF1, SPAG11B, TSPAN4, RECQL4, ECEL1, KRT7, C17orf75, ABHD15, GART, MAP3K1, RAB4B, TP53, PUS3, AQP8, GTF2H3, ODAD2,
CEMIP2, AGRP, CHST3, SBF2, MAGOHB, C5, ORMDL2, CDKL3, SLF1, SNTG1, MALSU1, UPB1, DYNLT5, AICDA, RXFP3, RNPEP, ANKRD17, RGS2, MAN1A1, MYO5B, MTF2, RAB3B, TARBP2, DALRD3, FGFBP1,
KCNJ2, ANO1, PHC3, HOXA6, TNFSF13, RALYL, NUP205, ZDBF2, LMNB1, UNC45B, LAMA3, CSN2, PKHD1L1, STK26, PEX7, MARS2, KHDRBS1, PTPRS, TEKT3, ASPM, DNAH12, NTRK1, DNAH10, PTPN11, CASP6,
TMEM131L, RARRES2, PCNA, C11orf96, ITGA5, ZDHHC11, CSNK1G1, PSMA8, PRC1, SLC44A2, LOC100505767, TMED1, FGD5, CFAP20DC, NFRKB, IGSF5, RGS20, RNASEL, DOCK10, ARHGEF28, PYY, TATDN3, SRSF1, CYSLTR2, TAB1,
AVPR1A, CEBPA, GPRASP3, STRA13, TTC12, SLC43A3, ZNF280C, MAK, NRP2, SPG21, GPATCH2, CCDC177, SOX2, GAD2, CSMD3, MYO1A, UHRF2, POLL, BRDT, POSTN, AK7, CASD1, GDPD2, GRK1, SCN5A,
GPRC5A, DCHS1, TPO, ALCAM, GFRA1, RIC8B, ADAMTS8, PGAP1, GPR6, MUSK, TNFSF15, COTL1, LHX6, LANCL3, TJAP1, C12orf60, CHST6, SYT14, ANO2, C19orf18, PNRC2, ARMCX5, NKAPD1, PCNX3, USP37,
DSCAM, CHMP1B, CDH26, ICA1L, ZFP64, TPRKB, CHKA, NXPH1, MDGA2, NEU3, SEC61A2, ASCL1, SRSF7, SLC17A9, DIAPH1, GPRIN3, TAS2R42, FUT7, PDE9A, CDH8, EIF2A, MON1B, TEX10, SMIM5, EZR,
SH3TC2, PPARA, WDR33, CHST10, RPTN, NIPSNAP2, SP8, ZFR2, PHKA1, TACR1, AKNAD1, CCDC187, TMPO, KIAA0753, PDGFRA, DOCK5, AXDND1, PRPF40B, PIK3C2A, ENTPD8, FGFRL1, ETFBKMT, DNALI1, GNB4, MTHFD2L,
ACO1, FUBP1, NAB1, NR2F2, PTPDC1, NCAPG2, ITM2C, RAPGEF3, RUNX2, CAPN7, DYDC2, STRN, DYNLRB2, COL11A2, HEATR1, CFTR, COL9A3, PCDHAC1, MKRN2OS, ERICH1, TTC21A, LIPF, PCDHA13, PIANP, MYT1L,
C1QA, LYPD4, HACL1, SPATA18, BAHCC1, GALNT2, SLC8A1, LRAT, ERI1, XPO1, ACP7, TNRC6B, RASD2, CFAP44, OR4C45, MEST, ECM2, CXADR, TIAL1, VSIG2, GPR3, ARHGAP28, GRIP1, GADD45G, WHRN,
PPP1R16A, POLD1, GOT1L1, DUSP2, C4orf33, OR51D1, EEIG1, CD79B, DGKG, PGLYRP3, COL23A1, DRC11, CRYBG3, AMDHD1, STARD5, PROM1, BUB1B, NAT8, SOX4, COL6A1, SHOC2, PTPRH, MCHR1, ABCA9, TPX2,
REV3L, GPR88, P3H3, RPP30, PPP6C, LRATD1, PDLIM5, PPP1R14C, PDE10A, KLHL38, TAAR9, NAAA, PABPN1, CPNE8, PAXX, GNAL, LRRC36, ADORA2A, RARB, PPARGC1A, TOMM70, MAGEL2, ZBED5, ACE2, VEZF1,
ALG6, SOX11, FGF6, CTDP1, GNPNAT1, ASTL, ASB7, REG4, PCDH8, RHPN1, PNMA3, TCEANC, HHAT, KPNA2, C6orf15, TIA1, FBXL13, CTPS1, SGMS1, CLDN19, CDC42EP3, TRPC7, C11orf65, MSLN, SNX33,
ZDHHC17, TIMD4, TRIM21, KCNK15, WNT16, CCDC146, RAB33B, SERPINA9, ADCY5, AGBL3, ITGAM, BMP2K, ANKRD45, EED, FAR1, CD93, MAGT1, DLL1, LOC101929327, CIB4, FOXM1, UBXN10, KANK1, MMS22L, LRRK2,
ZSCAN20, CXCR4, KCTD20, LCA5, SLC35F4, HEXB, CNTLN, ZNF521, DDX18, TRMT1, SP4, CAPN6, DCX, ESYT3, PTPN2, CXCL14, FKBP10, TRO, FNDC9, SYT6, TRANK1, SLC35F1, FBXL18, RHBG, KBTBD11,
TBX2, LY6H, SCP2D1, ZFYVE21, PCDHB1

Low expression (472):
MAD2L1, PKLR, COQ10A, MRPS24, PRRG1, ACBD7, FBXO40, OIP5, CST9L, FOXRED2, GDF2, NPNT, SI, LRRN4CL, HOXD12, PARP16, MRPL52, C2orf76, TSPAN12, PIGG, TRAPPC1, ICAM4, FGF4, GNPDA1, TMEM45A,
WASHC5, IRAK4, EXTL3, BCHE, FGF5, ZNF354C, TXNL4B, RPGRIP1L, TAGLN2, SLFN12L, TTBK1, CCDC8, SLC60A2, PRMT7, C2orf68, CD36, SMYD4, CRLF1, IDI1, TAS1R2, TIGD5, CD70, SLC41A2, ROR1, VSIG1,
MRPL53, NAA20, G6PC2, DDX56, ZSCAN30, STAP2, FNTB, GLE1, FDXACB1, MREG, HPS6, RXFP4, BFAR, FBXO43, MOB1B, NUFIP2, LYSMD2, CSRP3, KRT4, FZD9, RTN2, HSPB6, FAAP24, MCC, TFDP2,
TRIML1, ACSS3, LRRC61, NKAP, PIEZO2, FITM2, CKMT2, USP18, SLC10A6, TAS2R39, STK35, MRPS25, GNAT1, RBFA, DRAM2, SNPH, CDK2AP1, CD40, TERB2, TRIM38, MKNK2, CCNE1, DHPS, ARSA, BMP5,
REN, HMGCLL1, ADAMTSL4, ROMO1, FNIP2, AP4B1, DENND1C, ALOX5, FOXI2, ZNF18, UBA3, MROH9, SLC38A12, YEATS4, OOSP2, PRPF8, METRNL, FBXL9P, UMOD, PCBD1, FBXO16, PRSS33, SIGLEC9, MRPS18C, MYADML2,
C8orf33, TTC24, TMIGD1, SMCR8, FILIP1L, EPG5, OR13D1, SCEL, MED22, BLZF1, ARRDC2, INHBB, CHCHD5, CCDC110, LCAT, MAP4K1, OTC, MLEC, SPAM1, GPR183, CASP14, ABCB6, PDGFA, PARP14, BFSP1,
STAG1, CASP16P, SKAP2, VNN1, TIMM17B, GLS2, CCR7, TECRL, CIP2A, MRGPRF, WDR27, CTSW, LYPLA2, HPS3, CRIPT, CHMP2B, MUC20, TMEM139, MRGPRX1, RABL3, CMTM3, KATNIP, PDPN, SALL2, ARMC7,
TRMT1L, PRDM5, LYRM1, SNX4, CPN2, PDZK1, AOAH, CFAP119, TMEM221, TPP1, HLCS, JAGN1, PLAA, MRPL11, SDSL, MBTD1, DSN1, ABHD16B, HOXD3, MCTS1, MINPP1, PRRG2, CLDND2, SRP54, CLEC12B,
S1PR4, DCPS, SCNN1B, SAMD15, NDUFAF3, CYB561A3, VPS18, PRSS38, FAM78A, C8B, CARMIL2, TXNDC15, CSRNP1, CDK20, NOX3, UNC13D, TMEM45B, DPY19L2, GATAD2A, LRRC75B, TMEM60, IGFBP6, TRMT10A, GGT6, ATG7,
FIBIN, CEP72, KRT27, ABCA12, DAPK3, AFF1, DTX2, PSMB9, TNFSF13B, EPPIN-WFDC6, NOBOX, ARHGEF37, TTF2, IKZF5, CRACR2B, OTOP2, NANOG, MS4A5, POMT1, MICB, SIRT5, CELA2A, CXCR2, TCF23, YPEL5,
NIFK, DHDH, DNAJC25, FSD2, C17orf67, TIMM10B, IFI35, B9D2, PRSS12, DTNA, GNG3, GHSR, TMEM154, HOXC13, PDE6B, NDUFA8, APOC4, SLC16A12, CD177, CDA, RGS19, ZNF326, TLX3, EPHX3, MRPS34,
MYO5A, DOCK9, PLEKHO2, RFX6, CLN8, LRRC8B, COLGALT2, CCDC22, SNF8, MGST3, MIEF1, PBX1, HS3ST1, TMEM150B, CHCHD6, MTCH2, BCL7B, HOXC10, ZNF24, MZT1, GPR143, NUP62, KLHL42, MSL1, POC5,
PSMD11, TM4SF4, DHX38, WASHC4, AIRE, TDRD9, ANKS6, MRPL18, SNAP91, GALK2, FAM199X, ADIPOR1, CSAD, SAMM50, SLC9A4, FETUB, OPA3, PSMD7, KIF26B, PSMB3, PSD4, IL1R2, ATM, CHCT1, PGBD1,
INPP5D, MINDY1, LIPT2, PEX10, NDUFAF2, YOD1, AZIN2, ITPKC, CTRB2, SEC23A, ZCWPW2, EDF1, WDR44, IL2RG, RPS6KA6, NOP53, RAP1GAP2, PTGIR, KCTD14, RMC1, HERPUD2, KANSL1L, LRCH4, POU4F1, WNT9A,
GGCT, SCX, MGARP, GORAB, ZCCHC2, BMPR1B, ASPG, TCFL5, RNF130, RNASE1, STOML2, POLR2G, RS1, METTL15, MON1A, MYB, SH3BGRL2, NDUFB3, ZFHX4, ARHGDIG, KANK2, XKR7, PXMP4, BPIFB1, ADPGK,
RPL27, KRT34, TAT, GDPGP1, JMJD4, TNNT2, THG1L, GINS4, SLC28A2, YWHAH, EMILIN2, REEP6, AGXT2, PAPOLB, BCL2L13, LRRIQ3, MCM9, C2orf80, STAB2, HMOX2, MRM1, OBSCN, CDH1, BBLN, CCDC93,
RTBDN, MUCL3, DCAF5, ARHGAP24, FCGBP, CD2, RWDD3, ASB13, C1R, POLR1C, CNTF, TMEM231, RRN3, ANKIB1, NDUFB2, ERCC6L2, LRRC32, TASL, HABP2, TMEM217, TRIM14, MYBPC1, CASS4, MBD1, PADI4,
ASIC5, CNOT4, UBL4A, NOAZFP, TCHHL1, SCRG1, SMIM23, RBAK, OR10C1, CCDC102A, GIMAP6, ZC3HAV1, DCAF6, ZFYVE19, NRG3, IRGM, GPS2, FOXO4, ULBP1, VWDE, FBXO2, GLTPD2, ARHGAP44, DEF6, FUT2,
CDV3, ZNF106, TMEM87A, MAPKAPK3, ITIH4, TMPRSS5, COXFA4L3, PTK6, TMEM230, RIGI, PYCR1, RARA, SCGB1A1, MTUS2, HDHD3, F9, TTC4, LARP6, SORD, BMP8A, UAP1, MTF1

Set: lateral septal nucleus, intermedio-intermediate part
